Organism: Homo sapiens
Source: Harmonizome dataset DisGeNET Gene-Disease Associations
Set type: disease
Association: gene-disease associations curated from genetic association studies
Measurement: genetic association by data aggregation from genome-wide association and other genetic association studies

Genes (35):
- SOD1 (superoxide dismutase 1)
- ALB (albumin)
- ARHGEF1 (Rho guanine nucleotide exchange factor 1)
- ATP12A (ATPase H+/K+ transporting non-gastric alpha2 subunit)
- LCN2 (lipocalin 2)
- NECTIN1 (nectin cell adhesion molecule 1)
- CXCL10 (C-X-C motif chemokine ligand 10)
- TNF (tumor necrosis factor)
- CD80 (CD80 molecule)
- VEGFA (vascular endothelial growth factor A)
- IFNG (interferon gamma)
- KLRK1 (killer cell lectin like receptor K1)
- TLR2 (toll like receptor 2)
- LBP (lipopolysaccharide binding protein)
- CCHCR1 (coiled-coil alpha-helical rod protein 1)
- SELENBP1 (selenium binding protein 1)
- ATP6AP2 (ATPase H+ transporting accessory protein 2)
- IL6 (interleukin 6)
- TIPE2 (TNF alpha induced protein 8 like 2)
- PRMT1 (protein arginine methyltransferase 1)
- CALCOCO2 (calcium binding and coiled-coil domain 2)
- CCL2 (C-C motif chemokine ligand 2)
- KLRC4-KLRK1 (KLRC4-KLRK1 readthrough)
- NR1I2 (nuclear receptor subfamily 1 group I member 2)
- CD69 (CD69 molecule)
- XPR1 (xenotropic and polytropic retrovirus receptor 1)
- NOD2 (nucleotide binding oligomerization domain containing 2)
- TRAF6 (TNF receptor associated factor 6)
- SLC26A3 (solute carrier family 26 member 3)
- AZU1 (azurocidin 1)
- RETN (resistin)
- CRP (C-reactive protein)
- FCGR1A (Fc gamma receptor Ia)
- ATP4A (ATPase H+/K+ transporting subunit alpha)
- SHBG (sex hormone binding globulin)

Set: Primary Bacterial Peritonitis
Link: https://www.disgenet.org/browser/0/1/0/C0275551
